# superpathway of choline degradation to L-serine

Organism: Homo sapiens
Source: Harmonizome dataset HumanCyc Pathways
Set type: pathway
Association: protein-pathway associations from curated pathways
Measurement: association by literature curation

Genes (7):
SHMT2 ALDH7A1 BHMT SHMT1 SARDH DMGDH CHDH

Link: http://humancyc.org/HUMAN/NEW-IMAGE?type=PATHWAY&object=PWY66-414
